cleavage body (GO:0071920)
Homo sapiens, miEAA, GO Annotations indirect mature

microRNAs (67):
hsa-miR-7111-5p hsa-miR-4723-5p hsa-miR-539-5p hsa-miR-765 hsa-miR-6885-5p hsa-miR-300 hsa-miR-26a-5p hsa-miR-6803-5p hsa-miR-328-5p hsa-miR-7109-5p hsa-miR-6819-5p hsa-miR-6731-5p hsa-miR-375-3p hsa-miR-3960 hsa-miR-26b-5p hsa-miR-4651 hsa-miR-4635 hsa-miR-4465 hsa-miR-3170 hsa-miR-4666a-3p hsa-let-7b-3p hsa-miR-8072 hsa-miR-4447 hsa-miR-342-5p hsa-miR-520g-3p
hsa-miR-5572 hsa-miR-4285 hsa-miR-149-5p hsa-miR-6855-5p hsa-miR-5698 hsa-miR-4664-5p hsa-miR-1297 hsa-miR-6747-5p hsa-miR-6870-5p hsa-miR-6737-5p hsa-miR-4695-5p hsa-miR-6759-3p hsa-miR-6766-5p hsa-miR-4467 hsa-miR-3973 hsa-let-7f-1-3p hsa-miR-8085 hsa-miR-6887-5p hsa-miR-6756-5p hsa-miR-608 hsa-miR-6795-5p hsa-miR-92a-1-5p hsa-miR-124-5p hsa-miR-6505-5p hsa-miR-1260a
hsa-miR-205-3p hsa-miR-8084 hsa-miR-92a-2-5p hsa-miR-224-5p hsa-miR-498-5p hsa-miR-4282 hsa-miR-4472 hsa-miR-4738-3p hsa-miR-510-3p hsa-miR-4479 hsa-miR-520h hsa-miR-3175 hsa-miR-98-3p hsa-miR-561-3p hsa-miR-6812-5p hsa-miR-381-3p hsa-let-7a-3p
